Organism: Mus musculus
Source: miEAA, GO Annotations indirect mature

microRNAs (93):
- mmu-let-7e-5p
- mmu-let-7i-5p
- mmu-miR-103-3p
- mmu-miR-10a-5p
- mmu-miR-10b-5p
- mmu-miR-1187
- mmu-miR-1199-5p
- mmu-miR-122-5p
- mmu-miR-1224-5p
- mmu-miR-125a-5p
- mmu-miR-125b-5p
- mmu-miR-126a-3p
- mmu-miR-127-5p
- mmu-miR-129-5p
- mmu-miR-142a-3p
- mmu-miR-146a-5p
- mmu-miR-15a-5p
- mmu-miR-16-5p
- mmu-miR-181a-5p
- mmu-miR-181b-5p
- mmu-miR-1903
- mmu-miR-1904
- mmu-miR-195a-5p
- mmu-miR-19a-3p
- mmu-miR-204-5p
- mmu-miR-208a-5p
- mmu-miR-210-3p
- mmu-miR-212-3p
- mmu-miR-216a-5p
- mmu-miR-216b-5p
- mmu-miR-22-3p
- mmu-miR-223-3p
- mmu-miR-23a-3p
- mmu-miR-23b-3p
- mmu-miR-27a-3p
- mmu-miR-290a-5p
- mmu-miR-292a-5p
- mmu-miR-296-3p
- mmu-miR-297a-5p
- mmu-miR-298-5p
- mmu-miR-3062-5p
- mmu-miR-3072-3p
- mmu-miR-3082-5p
- mmu-miR-3095-5p
- mmu-miR-3098-3p
- mmu-miR-30e-5p
- mmu-miR-3105-3p
- mmu-miR-324-3p
- mmu-miR-329-3p
- mmu-miR-338-5p
- mmu-miR-339-5p
- mmu-miR-340-5p
- mmu-miR-34a-5p
- mmu-miR-351-5p
- mmu-miR-362-3p
- mmu-miR-381-3p
- mmu-miR-410-5p
- mmu-miR-411-3p
- mmu-miR-425-5p
- mmu-miR-429-3p
- mmu-miR-449a-5p
- mmu-miR-466a-5p
- mmu-miR-466b-5p
- mmu-miR-466c-5p
- mmu-miR-466d-5p
- mmu-miR-466e-5p
- mmu-miR-466f-3p
- mmu-miR-466i-3p
- mmu-miR-466i-5p
- mmu-miR-466k
- mmu-miR-466l-3p
- mmu-miR-466l-5p
- mmu-miR-466m-3p
- mmu-miR-466o-3p
- mmu-miR-466o-5p
- mmu-miR-466p-5p
- mmu-miR-467f
- mmu-miR-470-5p
- mmu-miR-497a-5p
- mmu-miR-503-5p
- mmu-miR-5101
- mmu-miR-539-3p
- mmu-miR-590-3p
- mmu-miR-669f-3p
- mmu-miR-670-5p
- mmu-miR-706
- mmu-miR-709
- mmu-miR-758-3p
- mmu-miR-7b-5p
- mmu-miR-873a-5p
- mmu-miR-876-5p
- mmu-miR-9-5p
- mmu-miR-98-5p

microRNA set: response to glucocorticoid (GO:0051384)
